Gene set: hypoalphalipoproteinemia
Species: Homo sapiens
Database: Harmonizome dataset HPO Gene-Disease Associations
Description: An decreased concentration of high-density lipoprotein cholesterol in the blood. (Human Phenotype Ontology, HP_0003233)
Link: http://compbio.charite.de/hpoweb/showterm?id=HP:0003233
Set type: phenotype
Association: gene-phenotype associations by mapping disease genes to disease phenotypes
Measurement: association by data aggregation

Genes (10):
- PPARG (peroxisome proliferator activated receptor gamma)
- LMNA (lamin A/C)
- APOA5 (apolipoprotein A5)
- APOA1 (apolipoprotein A1)
- ALMS1 (ALMS1 centrosome and basal body associated protein)
- PPP1R3A (protein phosphatase 1 regulatory subunit 3A)
- SMPD1 (sphingomyelin phosphodiesterase 1)
- LCAT (lecithin-cholesterol acyltransferase)
- SLC25A13 (solute carrier family 25 member 13)
- ABCA1 (ATP binding cassette subfamily A member 1)
